Organism: Homo sapiens
Source: Enrichr library Rummagene transcription factors
Set type: gene sets mined from supplementary tables of open-access papers
Resource: https://rummagene.com/

Genes (115):
- SPO11 (SPO11 initiator of meiotic double strand breaks)
- HIPK1 (homeodomain interacting protein kinase 1)
- TBX4 (T-box transcription factor 4)
- SCG3 (secretogranin III)
- USP6 (ubiquitin specific peptidase 6)
- MAGI3 (membrane associated guanylate kinase, WW and PDZ domain containing 3)
- DCLRE1B (DNA cross-link repair 1B)
- TEX14 (testis expressed 14, intercellular bridge forming factor)
- NHLH2 (nescient helix-loop-helix 2)
- GABPB2 (GA binding protein transcription factor subunit beta 2)
- RAB22A (RAB22A, member RAS oncogene family)
- PTPRT (protein tyrosine phosphatase receptor type T)
- SLC25A24 (solute carrier family 25 member 24)
- MIPOL1 (mirror-image polydactyly 1)
- RPS6KB1 (ribosomal protein S6 kinase B1)
- NPEPL1 (aminopeptidase like 1)
- BCAS3 (BCAS3 microtubule associated cell migration factor)
- TSPAN2 (tetraspanin 2)
- AMPD1 (adenosine monophosphate deaminase 1)
- PTPN22 (protein tyrosine phosphatase non-receptor type 22)
- DEFB123 (defensin beta 123)
- TSHB (thyroid stimulating hormone subunit beta)
- MNAT1 (MNAT1 component of CDK activating kinase)
- MAPK6 (mitogen-activated protein kinase 6)
- TRPM7 (transient receptor potential cation channel subfamily M member 7)
- INTS2 (integrator complex subunit 2)
- NGF (nerve growth factor)
- USP32 (ubiquitin specific peptidase 32)
- ZFP64 (ZFP64 zinc finger protein)
- RBM38 (RNA binding motif protein 38)
- CHCT1 (CHD1 helical C-terminal domain containing 1)
- PDE4DIP (phosphodiesterase 4D interacting protein)
- CASQ2 (calsequestrin 2)
- FOXA1 (forkhead box A1)
- VANGL1 (VANGL planar cell polarity protein 1)
- SNRPE (small nuclear ribonucleoprotein polypeptide E)
- VAPB (VAMP associated protein B and C)
- DUSP15 (dual specificity phosphatase 15)
- PREX1 (phosphatidylinositol-3,4,5-trisphosphate dependent Rac exchange factor 1)
- RAD51C (RAD51 paralog C)
- CDYL2 (chromodomain Y like 2)
- SKA2 (spindle and kinetochore associated complex subunit 2)
- PPM1E (protein phosphatase, Mg2+/Mn2+ dependent 1E)
- CNTNAP4 (contactin associated protein family member 4)
- ESD (esterase D)
- PPM1D (protein phosphatase, Mg2+/Mn2+ dependent 1D)
- PCK1 (phosphoenolpyruvate carboxykinase 1)
- TRIM37 (tripartite motif containing 37)
- BCAS2 (BCAS2 pre-mRNA processing factor)
- DMXL2 (Dmx like 2)
- BMP7 (bone morphogenetic protein 7)
- ZMYND8 (zinc finger MYND-type containing 8)
- DOK5 (docking protein 5)
- CTCFL (CCCTC-binding factor like)
- PAPPA2 (pappalysin 2)
- GLDN (gliomedin)
- PFDN4 (prefoldin subunit 4)
- PRMT6 (protein arginine methyltransferase 6)
- HYDIN (HYDIN axonemal central pair apparatus protein)
- EYA2 (EYA transcriptional coactivator and phosphatase 2)
- CYP24A1 (cytochrome P450 family 24 subfamily A member 1)
- SYT6 (synaptotagmin 6)
- ZBP1 (Z-DNA binding protein 1)
- NTNG1 (netrin G1)
- ZNF217 (zinc finger protein 217)
- DTWD1 (DTW motif tRNA-uridine aminocarboxypropyltransferase 1)
- TUBD1 (tubulin delta 1)
- APPBP2 (amyloid beta precursor protein binding protein 2)
- PMEPA1 (prostate transmembrane protein, androgen induced 1)
- ARFGEF2 (ARF guanine nucleotide exchange factor 2)
- UVRAG (UV radiation resistance associated)
- FANK1 (fibronectin type III and ankyrin repeat domains 1)
- USP8 (ubiquitin specific peptidase 8)
- LRCH1 (leucine rich repeats and calponin homology domain containing 1)
- LRRC42 (leucine rich repeat containing 42)
- XPR1 (xenotropic and polytropic retrovirus receptor 1)
- CDC27 (cell division cycle 27)
- DRC4 (dynein regulatory complex subunit 4)
- TEX2 (testis expressed 2)
- SULF2 (sulfatase 2)
- HEATR6 (HEAT repeat containing 6)
- VMP1 (vacuole membrane protein 1)
- VAC14 (VAC14 component of PIKFYVE complex)
- ATP8B4 (ATPase phospholipid transporting 8B4 (putative))
- CACNA1E (calcium voltage-gated channel subunit alpha1 E)
- CSDE1 (cold shock domain containing E1)
- SPTLC2 (serine palmitoyltransferase long chain base subunit 2)
- RIPOR3 (RIPOR family member 3)
- NCOA3 (nuclear receptor coactivator 3)
- OLFML3 (olfactomedin like 3)
- DENND2C (DENN domain containing 2C)
- RSBN1 (round spermatid basic protein 1)
- STX16 (syntaxin 16)
- DGCR6 (DiGeorge syndrome critical region gene 6)
- BCL2L15 (BCL2 like 15)
- PARD6B (par-6 family cell polarity regulator beta)
- NRAS (NRAS proto-oncogene, GTPase)
- NIBAN1 (niban apoptosis regulator 1)
- TRIM33 (tripartite motif containing 33)
- MED13 (mediator complex subunit 13)
- AP4B1 (adaptor related protein complex 4 subunit beta 1)
- SLC22A15 (solute carrier family 22 member 15)
- TBX2 (T-box transcription factor 2)
- VAV3 (vav guanine nucleotide exchange factor 3)
- BRIP1 (BRCA1 interacting DNA helicase 1)
- DGCR6L (DiGeorge syndrome critical region gene 6 like)
- SIKE1 (suppressor of IKBKE 1)
- PECAM1 (platelet and endothelial cell adhesion molecule 1)
- FAM227B (family with sequence similarity 227 member B)
- BCAS1 (brain enriched myelin associated protein 1)
- CA4 (carbonic anhydrase 4)
- SEC22B (SEC22 homolog B, vesicle trafficking protein)
- ATP1A1 (ATPase Na+/K+ transporting subunit alpha 1)
- KCND3 (potassium voltage-gated channel subfamily D member 3)
- SYCP1 (synaptonemal complex protein 1)

Gene set: PMC3500769-srep00875-s3.xls-FOXA1-Time 0 FOXA1
Study: PMC3500769
